Organism: Homo sapiens
Source: Rat Genome Database disease ontology annotations
Evidence codes: IAGP association of genotype and phenotype

Genes annotated directly (1):
- SLC26A4 (solute carrier family 26 member 4): IAGP PMID:11317356

Disease: Mondini Dysplasia
A congenital inner ear malformation that features hearing loss and a cochlea that contains a normal basal turn and cystic apex, a minimally dilated vestibule, and an enlarged vestibular aqueduct.  This term has also been used to describe multiple variants of cochlear hypoplasia.
Identifier: DOID:9005954
Synonyms: Mondini deformity; Mondini malformation
Parent terms: is a cochlear disease; is a Congenital Abnormalities
